Disease: dyskeratosis congenita, autosomal recessive 6
Species: Homo sapiens
Database: GenCC gene-disease validity submissions
Identifier: MONDO:0014600

Genes (1):
- PARN (poly(A)-specific ribonuclease): moderate (autosomal recessive, Ambry Genetics); strong (autosomal recessive, Labcorp Genetics (formerly Invitae)) PMID:9736620 PMID:25893599; definitive (autosomal recessive, G2P) PMID:25893599 PMID:26482878
